peptidyl-tyrosine autophosphorylation
Escherichia coli K-12, Gene Ontology annotations

The phosphorylation by a protein of one or more of its own tyrosine amino acid residues, or a tyrosine residue on an identical protein.

Identifier: GO:0038083
Synonyms: tyrosine autophosphorylation
Parent terms: is a peptidyl-tyrosine phosphorylation; is a protein autophosphorylation
Aspect: biological process
Evidence codes: IDA direct assay

Genes annotated directly (2):
- wzc (protein-tyrosine kinase Wzc): acts upstream of or within, IDA PMID:10348860
- etk (protein-tyrosine kinase Etk): acts upstream of or within, IDA PMID:10369665
